# OPLAH

Organism: Homo sapiens
Source: Harmonizome dataset Pathway Commons Protein-Protein Interactions
Set type: interacting protein
Association: protein-protein associations from low-throughput or high-throughput protein-protein interaction data
Measurement: association by data aggregation

5-oxoprolinase (ATP-hydrolysing). The protein encoded by this gene acts as a homodimer, using ATP hydrolysis to catalyze the conversion of 5-oxo-L-proline to L-glutamate. Defects in this gene are a cause of 5-oxoprolinase deficiency (OPLAHD). [provided by RefSeq, Jun 2012] (NCBI Entrez Gene Database, 26873)

Genes (356):
UBC, TRIM28, VPS35, PRMT1, LRRC8C, XPO4, LPCAT2, HADHA, SCFD2, PSMD1, DLST, ERLIN1, LARS1, KCTD12, CAPZA1, GNAS, M6PR, SUN2, GRK2, MTA2, HSP90AB2P, DHX9, CCT5, RRM1, NEK9,
GARS1, TUFM, BAG6, XPO1, NUCLEOLIN, SERPINH1, PPA2, ATP6V1H, PPP1CB, RPS6KA1, SYNCRIP, TARS1, IDH1, NCAPG, IDH2, XRCC4, SQOR, DNM3, STXBP2, DNM2, TNPO2, IPO8, DNAJA2, KARS1, LCP1,
PCBP2, GK, EIF3D, CNOT11, UBA7, PSMD2, PPT1, RBBP4, EIF3B, MYH9, PLIN3, IPO9, SEC23B, SCCPDH, COPA, TMPO, CDC37, CSTF3, PAICS, KTN1, USP15, IMPDH2, DCTN2, CHI3L1, ATP6V1A,
DHX15, TPP1, MYO1E, TRIP13, DARS1, SDHA, CANX, CSDE1, AARS1, MYO1F, GNAL, EIF4A2, EIF4A1, STAT3, HEATR3, EXOC5, GFPT2, FASN, AFG3L2, RPS6KA3, CTPS2, NIBAN1, OGDHL, MCM4, HSP90AB4P,
EEF1D, CKAP4, RARS1, PRR4, XRCC5, TUBB4A, KIF5A, CCT2, EIF3H, HARS1, SCYL1, SCAMP3, ARHGAP4, PTK2B, OLA1, DNAJC9, GNAT3, ARHGEF7, DNM1L, FDFT1, HSP90AB1, PABPC1, ZWILCH, MCM2, ATP4A,
PRKACA, ATAD3A, TUBB8, COPB1, CARD9, AP3B1, GFPT1, PLS1, CORO7, UQCRC2, EIF4G1, TECR, UBA1, IKBKG, CSE1L, LMAN2, ATP2B1, ATP2B3, TUBB3, RNH1, NRDC, IKBKB, CTPS1, BUB3, ATP2A1,
SLC7A5, HNRNPH1, CUL4A, ATP6V1B2, BZW2, ATXN10, ALAD, LPCAT1, GALK1, EEF1G, CCT8, CNOT10, ESYT2, ACTG1, PRKACB, CNOT3, PSMC6, ITGB2, GNAI2, ALDH1L2, ATP1A3, HSPD1, POLD1, GRK3, PRKAG1,
ERGIC3, FAR1, TRAP1, PSMD3, ALDH2, PSMD14, DYNC1I2, ACTN1, VDAC2, PDCD6IP, HSP90AA2P, SLC3A2, CAT, PLOD1, NCSTN, PLS3, CYRIB, SUMO1, ACTN2, COPB2, AHCY, ACTG2, COPG1, DNM1, WDR77,
SH3BP1, HSP90AA1, SLC25A12, CCT3, ILKAP, TUBAL3, GART, EIF3F, SART3, CPT1A, ATP2B2, PCBP1, DOCK8, HSPA9, XRCC6, COPG2, ATAD3C, OGDH, ZMPSTE24, SLC1A5, ATP1A1, EFTUD2, ELMO2, LRPPRC, AIMP1,
RPS6KA2, ATP1A4, PPP2CB, CUL4B, WASHC5, EIF4G3, SURF4, SLC25A13, FAF2, IARS1, BABAM2, DNAJA1, IPO7, NSF, TNPO1, ATP2A2, PRMT5, COPE, PSMC4, MSH2, XPO7, ATG7, ATP1A2, ATL3, IMMT,
PSMD6, NDUFS1, PDIA6, PDHA1, SRPRA, IPO5, SLC25A24, RNPEP, ARHGEF2, ATP5F1B, ATP2B4, VCP, QARS, AGPAT5, SEC63, PPP2R2A, PHGDH, HNRNPR, ALDH18A1, EEF2, FKBP8, PFKP, PPP1CA, GNA12, KIF5B,
PRKCD, PLAA, PSMD12, UBE3C, SERPINB8, COLGALT1, CLGN, PSMC5, TUBB1, RPLP0, LANCL1, NONO, TIMM50, NOMO1, KLC1, PSMD7, CAND1, CPSF6, XPOT, PPP1CC, ESYT1, GNAO1, DDOST, AP2B1, PFKL,
PABPC4, HAT1, KHSRP, ADK, HNRNPD, ATAD1, PABPC3, AP1B1, CAMK2D, MOGS, ACLY, ACOT8, ABCD1, HNRNPM, CCT7, DHCR7, MCM6, CYFIP2, HSP90B1, ERLIN2, GNAI3, CAP1, APEH, PSMD13, ATP2A3,
MARS1, PSMC3, ACTN3, CARS1, KPNB1, DHCR24, PDHB, IKBIP, CAPN2, ACTN4, DPYSL2, SMARCB1, MAPK1, NCKAP1L, PRKDC, DDB1, HADHB, CCT6A, DYNC1LI2, SFXN3, CYFIP1, PSMD11, CLTC, CYRIA, VARS1,
SF3A1, HSP90AA4P, GMPS, OTULINL, GNA13, KIF5C

Link: http://www.ncbi.nlm.nih.gov/gene/26873
